Organism: Candidozyma auris
Source: Gene Ontology annotations
Aspect: molecular function
Evidence codes: IEA electronic annotation

Genes annotated directly (1):
- B9J08_004549: enables, IEA

GO term: serine-type endopeptidase inhibitor activity
Binds to and stops, prevents or reduces the activity of a serine-type endopeptidase.
Identifier: GO:0004867
Parent terms: is a endopeptidase inhibitor activity
